mRNA processing
Macaca mulatta, Gene Ontology annotations

Any process involved in the conversion of a primary mRNA transcript into one or more mature mRNA(s) prior to translation into polypeptide.

Identifier: GO:0006397
Parent terms: is a RNA processing; is a mRNA metabolic process
Child terms with annotated genes: mRNA splicing, via spliceosome (239); 7-methylguanosine mRNA capping (6); mRNA 3'-end processing (38); mRNA splicing, via endonucleolytic cleavage and ligation (3); mitochondrial mRNA processing (2)
Aspect: biological process
Evidence codes: IBA biological aspect of ancestor; IEA electronic annotation

Genes annotated directly (5):
- SRRM4 (serine/arginine repetitive matrix 4): involved in, IBA; IEA
- DDX42 (DEAD-box helicase 42): involved in, IBA
- ZC3H13 (zinc finger CCCH-type containing 13): involved in, IBA
- WTAP (WT1 associated protein): involved in, IBA; IEA
- NUDT21 (nudix hydrolase 21): involved in, IBA; IEA

Genes annotated directly: involved in, IEA (68):
RBM25, ADARB1, SF3A1, CBLL1, QKI, LSM1, PTBP2, LOC693756, USP39, PCIF1, CASC3, GPATCH1, NSUN2, HNRNPA2B1, LOC708538, BCAS2, PRPF3, CHD8, ALKBH5, PTBP3, SMNDC1, A0A5F7ZIA4, RBM39, METTL16, TRMT61A,
SON, SRRM1, SMN1, ERN2, U2AF2, SRSF6, HNRNPLL, MYG1, SUGP1, SUGP2, BCLAF1, RBM23, A0A1D5R225, TRMT61B, YTHDC1, CHERP, SRSF5, ERN1, PRKACA, DBR1, TRMT10C, PTBP1, RNASEL, H2AB3, U2SURP,
AKAP8L, PRMT9, NXF1, SSU72, SRSF4, CMTR1, SF3A2, VIRMA, HNRNPL, TRMT6, LSM2, SFSWAP, NXF3, METTL14, SF3A3, SYF2, METTL3, CPSF6

Further genes annotated to more specific terms (255):
PPIE, PUF60, CDC40, DDX39B, SART3, PRPF39, RBM6, SCAF11, HNRNPA3, A0A5F7ZQY8, CRNKL1, AMDHD1, F6XM83, CSTF3, CENATAC, PRPF6, F7HT04, SYNCRIP, LOC106995447, SNW1, RSRC1, USP4, RBM5, DDX17, HNRNPU,
SART1, RNPC3, PRMT7, SRRM2, A0A1D5QUX7, SRSF12, SF3B2, HNRNPM, PRPF40A, DDX5, PRPF8, SETX, ZNF473, LOC713490, RBMXL2, CPSF7, SRSF10, SNRPE, KHDC4, LSM5, CWC15, PRPF40B, GCFC2, LUC7L, RSRP1,
CWC25, SLU7, SNRNP35, SCNM1, RPRD1A, LOC719351, TSLIG1, SNRPB2, USP49, PRPF38A, RNF113B, ILF3, F7HQG4, SF1, SNRPB, LOC711104, CWF19L1, SNRNP70, SF3B4, PCF11, CPSF3, NCBP2L, SF3B6, RPRD2, PAF1,
TRA2B, PAPOLG, SDE2, SF3B5, RNPS1, LSM11, LSM4, TFIP11, RBM44, RBMX, PRP4K, CD2BP2, HNRNPUL1, CDK13, GEMIN4, NCBP1, SYMPK, CELF1, BUD31, MRI1, NOL3, MAGOHB, GEMIN2, RPRD1B, DHX38,
TXNL4A, HNRNPA1, LOC106995413, SRSF9, MBLAC1, DDX23, A0A1D5Q1A7, A0A5F8ABQ2, SLBP, LEO1, RBM17, SNRNP200, A0A5F8ACL2, RBMX2, PHF5A, CPSF2, BCLAF3, CELF5, HNRNPA1L2, BUD13, AAR2, TXNL4B, A0A1D5QBC4, PQBP1, SRP19,
RBM20, STRAP, HNRNPR, CDC73, MFAP1, DNAJC17, PAPOLA, LSM10, SFPQ, NHP2, SNU13, SRPK2, FRA10AC1, YJU2, CLNS1A, ZC3H14, LUC7L2, CLASRP, CPSF4, F7HC96, CELF2, PAXBP1, RNMT, HNRNPUL2, GEMIN6,
RTCB, CSTF2T, DDX46, ZMAT2, XAB2, CWC22, CLP1, NUCLEOLIN, PLRG1, GEMIN7, TRA2A, ISY1, RNGTT, PRPF4, SNRPD3, CSTF2, RBMXL1, RBM10, DCPS, YJU2B, ESS2, CWF19L2, SNRPN, ZNF830, CELF4,
UBL5, CTNNBL1, WDR83, SNRPD1, SNRPC, LSM8, RBM8A, PPIL1, U2AF1L4, DDX20, EFTUD2, SNRPA, CDC5L, PRMT5, PRPF38B, HTATSF1, ZRSR2, DHX9, A0A5F8ALZ7, WBP4, GEMIN8, SNRPG, CELF6, DDX39A, SMU1,
IK, SNRPD2, ANGEL1, SRPK1, DHX40, AQR, CMTR2, ANGEL2, TSSC4, PRPF31, WDR33, SNRPF, DHX16, GPKOW, SNRPA1, SRSF1, CACTIN, NCBP2, LSM3, RBM41, A0A5F7ZYR7, GEMIN5, LSM6, MTPAP, SNRNP25,
LOC106995411, ZCCHC8, DHX8, DDX41, CSTF1, SNIP1, ZCRB1, NOVA2, A0A5F8ASU6, PSIP1, TENT2, CPSF1, NOVA1, SF3B1, LSM7, SRPK3, RBM48, SF3B3, CPSF4L, RNF113A, EIF4A3, LOC708923, CELF3, PRPF19, U2AF1,
TUT1, A0A5F7ZF74, RBM22, LUC7L3, RAMAC
